# Meckel syndrome 11

Organism: Drosophila melanogaster
Source: Alliance of Genome Resources disease annotations
Evidence codes: IEA electronic annotation

A Meckel syndrome that has material basis in homozygous mutation in the TMEM231 gene on chromosome 16q23.

Associated genes (1):
- CG14020 (uncharacterized protein): implicated via orthology, IEA based on TMEM231 (Hsa)

Identifier: DOID:0061296
Synonyms: Meckel Syndrome, Type 11; MKS11
Parent terms: is a autosomal recessive disease; is a Meckel syndrome
